Organism: Mus musculus
Source: MSigDB 2026.2.Mm, Mammalian Phenotype Ontology

Members (40):
- 2310039L15Rik (RIKEN cDNA 2310039L15 gene)
- Adcy5 (adenylate cyclase 5)
- Atp2a2 (ATPase, Ca++ transporting, cardiac muscle, slow twitch 2)
- Bahcc1 (BAH domain and coiled-coil containing 1)
- Bcat2 (branched chain aminotransferase 2, mitochondrial)
- Chordc1 (cysteine and histidine rich domain containing 1)
- Ctsd (cathepsin D)
- Cyp19a1 (cytochrome P450, family 19, subfamily a, polypeptide 1)
- Dctn1 (dynactin 1)
- Dis3l2 (DIS3 like 3'-5' exoribonuclease 2)
- Drd2 (dopamine receptor D2)
- Eml1 (echinoderm microtubule associated protein like 1)
- Flvcr2 (feline leukemia virus subgroup C cellular receptor 2)
- Foxp2 (forkhead box P2)
- Foxp3 (forkhead box P3)
- Gli2 (GLI-Kruppel family member GLI2)
- Hexb (hexosaminidase B)
- Hgs (HGF-regulated tyrosine kinase substrate)
- Htra2 (HtrA serine peptidase 2)
- Htt (huntingtin)
- Ireb2 (iron responsive element binding protein 2)
- Lmna (lamin A)
- Ltn1 (listerin E3 ubiquitin protein ligase 1)
- Minar2 (membrane integral NOTCH2 associated receptor 2)
- Ntan1 (N-terminal Asn amidase)
- Park7 (Parkinson disease (autosomal recessive, early onset) 7)
- Pde10a (phosphodiesterase 10A)
- Pex13 (peroxisomal biogenesis factor 13)
- Pgam5 (phosphoglycerate mutase family member 5)
- Pla2g6 (phospholipase A2, group VI)
- Ppargc1a (peroxisome proliferative activated receptor, gamma, coactivator 1 alpha)
- Six1 (sine oculis-related homeobox 1)
- Slc18a2 (solute carrier family 18 (vesicular monoamine), member 2)
- Slc6a9 (solute carrier family 6 (neurotransmitter transporter, glycine), member 9)
- Spr (sepiapterin reductase)
- Syngap1 (synaptic Ras GTPase activating protein 1 homolog (rat))
- Th (tyrosine hydroxylase)
- Ube3a (ubiquitin protein ligase E3A)
- Unc79 (unc-79 homolog)
- Vps35 (VPS35 retromer complex component)

Gene set: MP_BRADYKINESIA
decreased spontaneity and movement, without external stimulus
Exact source: MP:0005156
